X-linked agammaglobulinemia
Homo sapiens, Alliance of Genome Resources disease annotations

An agammaglobulinemia that is that has material basis in a mutation in the Bruton's tyrosine kinase (BTK) gene on the X chromosome resulting in X-linked agammaglobulinemia type 1, which is an immunodeficiency characterized by the failure to produce mature B lymphocytes, and associated with a failure of Ig heavy chain rearrangement.

Identifier: DOID:14179
Synonyms: agammaglobulinemia, Bruton tyrosine kinase; agammaglobulinemia, BTK; AGAMMAGLOBULINEMIA, X-LINKED, TYPE 1; Agammaglobulinemia, X-Linked, Type I; AGMX1; Bruton's agammaglobulinaemia
Parent terms: is a X-linked recessive disease; is a agammaglobulinemia
Child terms with annotated genes: immunodeficiency 61 (1)
Evidence codes: IAGP association of genotype and phenotype; IEA electronic annotation; IMP mutant phenotype

Associated genes (2):
- PIK3R1 (phosphoinositide-3-kinase regulatory subunit 1): implicated via orthology, IEA based on Pik3r1 (Mmu)
- BTK (Bruton tyrosine kinase): implicated, IAGP PMID:12655572; IAGP PMID:15024743; IAGP; 2 more | implicated via orthology, IEA based on Btk (Mmu)

Further genes annotated to more specific terms (1):
SH3KBP1
